# protein N-linked glycosylation

Organism: Candida dubliniensis CD36
Source: Gene Ontology annotations
Aspect: biological process
Evidence codes: IEA electronic annotation

A protein glycosylation process in which a carbohydrate or carbohydrate derivative unit is added to a protein via the N4 atom of an asparagine residue.

Genes annotated directly: acts upstream of or within, IEA (4):
WBP1, CD36_64690, GDA1, ALG6

Further genes annotated to more specific terms (7):
- ALG11 (alpha-1,2-mannosyltransferase)
- ALG5 (dolichyl-phosphate beta-glucosyltransferase)
- ALG7 (UDP-N-acetylglucosamine--dolichyl-phosphate N-acetylglucosaminephosphotransferase)
- CD36_29610 (glycolipid translocation protein)
- CWH41 (Cwh41p)
- DIE2 (dolichyl-P-Glc:Glc(2)Man(9)GlcNAc(2)-PP-dolichol alpha-1,2- glucosyltransferase)
- OCH1 (Och1p)

Identifier: GO:0006487
Synonyms: protein amino acid N-linked glycosylation
Parent terms: is a glycoprotein biosynthetic process
Child terms with annotated genes: dolichol-linked oligosaccharide biosynthetic process (8); N-glycan processing (1)
